microRNA set: sensory perception of touch (GO:0050975)
Species: Homo sapiens
Database: miEAA, GO Annotations indirect mature

microRNAs (1):
hsa-miR-335-5p
